Gene list: PMC5228603 F3
Species: Homo sapiens
Database: Enrichr library PFOCR Pathways 2023
Study: PMC5228603
Set type: genes read from a pathway figure of a published paper
Resource: https://pfocr.wikipathways.org/

Genes (13):
APC, IL11, LATS1, LATS2, LRP5, LRP6, RHO, ROR1, ROR2, STAT3, TAFAZZIN, WNT3A, WNT5A
